Organism: Homo sapiens
Source: Harmonizome dataset GO Biological Process Annotations
Set type: biological process
Association: gene-biological process associations from curated gene annotations
Measurement: association by literature curation

Genes (26):
- ACER2 (alkaline ceramidase 2)
- ACVRL1 (activin A receptor like type 1)
- ADAM15 (ADAM metallopeptidase domain 15)
- APOD (apolipoprotein D)
- ARHGAP6 (Rho GTPase activating protein 6)
- BCAS3 (BCAS3 microtubule associated cell migration factor)
- BCL6 (BCL6 transcription repressor)
- CASK (calcium/calmodulin dependent serine protein kinase)
- CDKN2A (cyclin dependent kinase inhibitor 2A)
- DLC1 (DLC1 Rho GTPase activating protein)
- DMTN (dematin actin binding protein)
- HOXA7 (homeobox A7)
- ITGB1BP1 (integrin subunit beta 1 binding protein 1)
- MMP14 (matrix metallopeptidase 14)
- MYOC (myocilin)
- NF1 (neurofibromin 1)
- NF2 (NF2, moesin-ezrin-radixin like (MERLIN) tumor suppressor)
- PIK3R1 (phosphoinositide-3-kinase regulatory subunit 1)
- PLET1 (placenta expressed transcript 1)
- PTEN (phosphatase and tensin homolog)
- RASA1 (RAS p21 protein activator 1)
- RCC2 (regulator of chromosome condensation 2)
- SEMA3E (semaphorin 3E)
- SERPINE1 (serpin family E member 1)
- SRC (SRC proto-oncogene, non-receptor tyrosine kinase)
- THBS1 (thrombospondin 1)

Set: negative regulation of cell-matrix adhesion
Any process that stops, prevents, or reduces the rate or extent of cell adhesion to the extracellular matrix. (Gene Ontology, GO_0001953)
Link: http://amigo.geneontology.org/amigo/term/GO:0001953
